Organism: Homo sapiens
Source: Harmonizome dataset GO Biological Process Annotations 2015
Set type: biological process

Genes (3):
- GLI1 (GLI family zinc finger 1)
- GLI2 (GLI family zinc finger 2)
- SHH (sonic hedgehog signaling molecule)

Gene list: ventral midline development
The process whose specific outcome is the progression of the ventral midline over time, from its formation to the mature structure. In protostomes (such as insects, snails and worms) as well as deuterostomes (vertebrates), the midline is an embryonic region that functions in patterning of the adjacent nervous tissue. The ventral midline in insects is a cell population extending along the ventral surface of the embryo and is the region from which cells detach to form the ventrally located nerve cords. In vertebrates, the midline is originally located dorsally. During development, it folds inwards and becomes the ventral part of the dorsally located neural tube and is then called the ventral midline, or floor plate. (Gene Ontology, GO_0007418)
Link: http://amigo.geneontology.org/amigo/term/GO:0007418
